# CARNMT1

Organism: Homo sapiens
Source: Enrichr library huMAP
Set type: proteins that physically interact with the named protein or belong to its complex
Resource: http://proteincomplexes.org/

Genes (9):
NR3C2 DTL RNF113A LENG9 MKRN2 TAB2 CNTLN SARM1 MAP3K7
